Protein S Deficiency
Homo sapiens, Enrichr library DisGeNET

Set type: genes associated with a disease
Resource: https://www.disgenet.org

Genes (26):
- PLG (plasminogen)
- SERPINE1 (serpin family E member 1)
- COX8A (cytochrome c oxidase subunit 8A)
- C4BPA (complement component 4 binding protein alpha)
- LPA (lipoprotein(a))
- SERPINC1 (serpin family C member 1)
- VTN (vitronectin)
- CDSN (corneodesmosin)
- PRH2 (proline rich protein HaeIII subfamily 2)
- MTHFR (methylenetetrahydrofolate reductase)
- C4BPB (complement component 4 binding protein beta)
- F5 (coagulation factor V)
- F2 (coagulation factor II, thrombin)
- F8 (coagulation factor VIII)
- PROS1 (protein S)
- C20orf181 (chromosome 20 putative open reading frame 181)
- APOH (apolipoprotein H)
- PRH1 (proline rich protein HaeIII subfamily 1)
- DPM1 (dolichyl-phosphate mannosyltransferase subunit 1, catalytic)
- TFPI (tissue factor pathway inhibitor)
- APC (APC regulator of Wnt signaling pathway)
- F9 (coagulation factor IX)
- PGR-AS1 (PGR antisense RNA 1)
- PSD (pleckstrin and Sec7 domain containing)
- ATXN3 (ataxin 3)
- GLA (galactosidase alpha)
